Organism: Escherichia coli K-12
Source: Gene Ontology annotations
Aspect: molecular function
Evidence codes: IDA direct assay

Complexes and other annotated entities (1):
- Methionine ABC transporter complex: enables, IDA PMID:30352853

Further genes annotated to more specific terms (3):
metI, yjeH, metN

GO term: methionine transmembrane transporter activity
Enables the transfer of methionine from one side of a membrane to the other.
Identifier: GO:0043865
Parent terms: is a sulfur amino acid transmembrane transporter activity; is a amino acid transmembrane transporter activity
Child terms with annotated genes: L-methionine transmembrane transporter activity (3); ABC-type D-methionine transporter activity (2)
